microRNA set: Gzf1
Species: Mus musculus
Database: miEAA, miRTarBase mature

microRNAs (1):
mmu-miR-9-5p
